PELI2 (Homo sapiens): relations recorded in curated interaction databases

PELI2 interacts with ATF2 (BIND) [PMID 15546613]; BCL10 (HPRD) [PMID 15213237]; CCNF (BioGRID) [PMID 34674267]; CEP170B (BioGRID) [PMID 34674267]; CLEC17A (IntAct/BioGRID) [PMID 32296183]; CREB3L3 (BioGRID) [PMID 21988832]; DEAF1 (BioGRID) [PMID 21988832]; DVL2 (BioGRID) [PMID 34674267, 36398662]; E2F1 (BIND) [PMID 11799067, 15706352, 15731768]; E2F2 (BIND) [PMID 15706352]; E2F3 (BIND) [PMID 15706352]; E2F4 (BIND) [PMID 11799067, 15525513, 15706352, 15782160]; ELK4 (BIND) [PMID 9130707]; ERO1A (BioGRID) [PMID 21988832]; FN1 (BioGRID) [PMID 21988832]; FRYL (BioGRID) [PMID 21988832]; HNRNPK (BioGRID) [PMID 21988832]; HNRNPL (BioGRID) [PMID 28611215]; HYAL2 (IntAct/BioGRID) [PMID 32296183]; IRAK1 (BIND/IntAct/DIP/BioGRID/HPRD) [PMID 12370331, 12860405, 15917247, 16884718, 17675297, 19081057 and 1 more]; IRAK2 (BioGRID/HPRD) [PMID 17675297]; IRAK4 (BIND/IntAct/BioGRID/HPRD) [PMID 12860405, 17675297]; IRS1 (BioGRID) [PMID 34674267]; JUN (BIND) [PMID 15546613]; LAMC3 (BioGRID) [PMID 21988832].
PELI2 interacts with LTBP3 (BioGRID) [PMID 21988832]; LZTFL1 (IntAct/BioGRID) [PMID 32296183]; MDFI (IntAct/BioGRID) [PMID 32296183]; MEOX1 (IntAct/BioGRID) [PMID 32296183]; MPDZ (BioGRID) [PMID 34674267]; MYD88 (HPRD) [PMID 12860405]; MYO10 (BioGRID) [PMID 34674267]; NEK9 (BioGRID) [PMID 34674267]; NR2C2 (BioGRID) [PMID 12804775]; NUP62 (IntAct/BioGRID) [PMID 32296183]; OR7D2 (IntAct/BioGRID) [PMID 32296183]; PCGF2 (IntAct/BioGRID) [PMID 32296183]; PICALM (BioGRID) [PMID 21988832]; PRR36 (BioGRID) [PMID 34674267]; RABEP1 (IntAct/BioGRID) [PMID 32296183]; RBBP8 (BioGRID) [PMID 34674267]; RBL2 (BIND) [PMID 15525513]; REL (IntAct/BioGRID) [PMID 32296183]; RMDN3 (IntAct/BioGRID) [PMID 32296183]; RNF220 (BioGRID) [PMID 34674267]; ROBO1 (BioGRID) [PMID 34674267]; SEPTIN3 (IntAct/BioGRID) [PMID 32296183]; SMYD3 (BIND) [PMID 15235609]; SP4 (IntAct/BioGRID) [PMID 32296183]; SRF (BIND) [PMID 15610731].
PELI2 interacts with SRPK1 (IntAct/BioGRID) [PMID 23602568]; TGM2 (BioGRID) [PMID 34674267]; THAP7 (BioGRID) [PMID 21988832]; TMEM79 (IntAct/BioGRID) [PMID 32296183]; TP53 (BioGRID) [PMID 30987826]; TP63 (IntAct/BioGRID) [PMID 32296183]; TRAF6 (BioGRID) [PMID 12804775, 25027698]; TRAF7 (BioGRID) [PMID 34674267]; TRIM32 (IntAct/BioGRID) [PMID 32296183]; UBA1 (IntAct) [PMID 25260751]; UBE2N (IntAct) [PMID 25260751]; UBE2V1 (IntAct) [PMID 25260751]; UBQLN4 (IntAct/BioGRID/HPRD) [PMID 16713569]; UQCRFS1 (BioGRID) [PMID 25027698].